Relations of Homo sapiens KRTAP6-1 in curated interaction databases, through Pathway Commons

KRTAP6-1 interacts with AMPD2 (BioGRID) [PMID 33961781]; ANAPC11 (IntAct/BioGRID) [PMID 32296183]; ANGEL2 (BioGRID) [PMID 33961781]; APOBEC1 (IntAct/BioGRID) [PMID 32296183]; ARID5A (IntAct/BioGRID) [PMID 32296183]; BAHD1 (IntAct/BioGRID) [PMID 32296183]; BHLHE40 (IntAct/BioGRID) [PMID 32296183]; C11orf16 (BioGRID) [PMID 32296183]; CAMK2A (IntAct/BioGRID) [PMID 32296183]; CAMK2G (IntAct/BioGRID) [PMID 32296183]; CATSPER1 (IntAct/BioGRID) [PMID 32296183]; CCDC120 (IntAct/BioGRID) [PMID 32296183]; CCDC187 (BioGRID) [PMID 32296183]; CCDC24 (IntAct/BioGRID) [PMID 32296183]; CDA (IntAct/BioGRID) [PMID 32296183]; CELF5 (IntAct/BioGRID) [PMID 32296183]; CREB5 (IntAct/BioGRID) [PMID 32296183]; CRYAB (IntAct/BioGRID) [PMID 32296183]; CTDSP1 (BioGRID) [PMID 33961781]; CYSRT1 (IntAct/BioGRID) [PMID 32296183]; DAZAP2 (IntAct/BioGRID) [PMID 32296183]; DTX2 (IntAct/BioGRID) [PMID 32296183]; EFEMP1 (IntAct/BioGRID) [PMID 32296183]; EVX2 (IntAct/BioGRID) [PMID 32296183]; FAM136A (BioGRID) [PMID 33961781].
KRTAP6-1 interacts with FCHO1 (IntAct/BioGRID) [PMID 32296183]; GLIS2 (IntAct/BioGRID) [PMID 32296183]; GLIS3 (IntAct/BioGRID) [PMID 32296183]; GNE (IntAct/BioGRID) [PMID 32296183]; GPS2 (IntAct/BioGRID) [PMID 32296183]; GRN (IntAct/BioGRID) [PMID 32296183]; HELT (IntAct/BioGRID) [PMID 32296183]; HEY2 (IntAct/BioGRID) [PMID 32296183]; HHEX (IntAct/BioGRID) [PMID 32296183]; HOXA1 (IntAct/BioGRID) [PMID 32296183]; HOXC8 (IntAct/BioGRID) [PMID 32296183]; HRAS (BioGRID) [PMID 33961781]; HTRA2 (BioGRID) [PMID 33961781]; ITIH6 (IntAct/BioGRID) [PMID 32296183]; KPRP (IntAct/BioGRID) [PMID 32296183]; KRTAP11-1 (IntAct/BioGRID) [PMID 32296183]; KRTAP12-1 (IntAct/BioGRID) [PMID 32296183]; KRTAP12-3 (IntAct/BioGRID) [PMID 32296183]; KRTAP26-1 (IntAct/BioGRID) [PMID 32296183]; KRTAP3-1 (IntAct/BioGRID) [PMID 32296183]; KRTAP4-5 (IntAct/BioGRID) [PMID 32296183]; KRTAP6-2 (IntAct/BioGRID) [PMID 32296183]; KRTAP6-3 (BioGRID) [PMID 32296183]; LONRF1 (IntAct/BioGRID) [PMID 32296183]; MAGED1 (IntAct/BioGRID) [PMID 32296183].
KRTAP6-1 interacts with MAPK1IP1L (IntAct/BioGRID) [PMID 32296183]; MED25 (IntAct/BioGRID) [PMID 32296183]; MEIS2 (IntAct/BioGRID) [PMID 32296183]; MGAT5B (BioGRID) [PMID 32296183]; MYOZ3 (IntAct/BioGRID) [PMID 32296183]; NAF1 (IntAct/BioGRID) [PMID 32296183]; NIF3L1 (BioGRID) [PMID 33961781]; NLN (BioGRID) [PMID 33961781]; NOTO (IntAct/BioGRID) [PMID 32296183]; NTAQ1 (IntAct/BioGRID) [PMID 32296183]; OLIG3 (IntAct/BioGRID) [PMID 32296183]; OMA1 (BioGRID) [PMID 33961781]; OSR2 (IntAct/BioGRID) [PMID 32296183]; OTUD4 (BioGRID) [PMID 33961781]; OTX1 (IntAct/BioGRID) [PMID 32296183]; P4HA3 (IntAct/BioGRID) [PMID 32296183]; PATZ1 (IntAct/BioGRID) [PMID 32296183]; PDIA2 (IntAct/BioGRID) [PMID 32296183]; PITX1 (IntAct/BioGRID) [PMID 32296183]; PITX2 (IntAct/BioGRID) [PMID 32296183]; PLSCR3 (IntAct/BioGRID) [PMID 32296183]; PLSCR4 (IntAct/BioGRID) [PMID 32296183]; POU1F1 (IntAct/BioGRID) [PMID 32296183]; POU4F2 (IntAct/BioGRID) [PMID 32296183]; PRR13 (IntAct/BioGRID) [PMID 32296183].
KRTAP6-1 interacts with PRR35 (IntAct/BioGRID) [PMID 32296183]; RBPMS2 (IntAct/BioGRID) [PMID 32296183]; RHOXF2 (IntAct/BioGRID) [PMID 32296183]; SMARCC1 (IntAct/BioGRID) [PMID 32296183]; SMN1 (IntAct/BioGRID) [PMID 32296183]; SMN2 (IntAct/BioGRID) [PMID 32296183]; SNRPB (IntAct/BioGRID) [PMID 32296183]; TCF7L2 (IntAct/BioGRID) [PMID 32296183]; TEKT3 (IntAct/BioGRID) [PMID 32296183]; TENT5B (IntAct/BioGRID) [PMID 32296183]; TFAP2D (IntAct/BioGRID) [PMID 32296183]; TLX3 (IntAct/BioGRID) [PMID 32296183]; TNIP1 (IntAct/BioGRID) [PMID 32296183]; TOLLIP (IntAct/BioGRID) [PMID 32296183]; TRAPPC14 (IntAct/BioGRID) [PMID 32296183]; TRIP13 (IntAct/BioGRID) [PMID 32296183]; UNC5CL (IntAct/BioGRID) [PMID 32296183]; VAC14 (IntAct/BioGRID) [PMID 32296183]; VENTX (IntAct/BioGRID) [PMID 32296183]; VGLL3 (IntAct/BioGRID) [PMID 32296183]; VPS37C (IntAct/BioGRID) [PMID 32296183]; ZBTB32 (IntAct/BioGRID) [PMID 32296183]; ZC3H10 (IntAct/BioGRID) [PMID 32296183]; ZIC1 (IntAct/BioGRID) [PMID 32296183]; ZMPSTE24 (BioGRID) [PMID 33961781].
KRTAP6-1 interacts with ZNF414 (IntAct/BioGRID) [PMID 32296183].